UDP-galactose transmembrane transport (GO:0072334)
Homo sapiens, miEAA, GO Annotations indirect mature

microRNAs (26):
hsa-miR-1236-3p, hsa-miR-124-3p, hsa-miR-1470, hsa-miR-222-3p, hsa-miR-2276-5p, hsa-miR-2682-3p, hsa-miR-3194-3p, hsa-miR-3657, hsa-miR-4267, hsa-miR-4469, hsa-miR-4667-3p, hsa-miR-4669, hsa-miR-4699-3p, hsa-miR-4780, hsa-miR-5001-3p, hsa-miR-5586-5p, hsa-miR-581, hsa-miR-592, hsa-miR-623, hsa-miR-642a-5p, hsa-miR-6780b-3p, hsa-miR-6781-3p, hsa-miR-6865-3p, hsa-miR-6887-3p, hsa-miR-6892-3p,
hsa-miR-877-3p
